# deoxyinosine catabolic process

Organism: Mus musculus
Source: Gene Ontology annotations
Aspect: biological process
Evidence codes: IBA biological aspect of ancestor; IDA direct assay; IEA electronic annotation; IMP mutant phenotype; ISO sequence orthology

The chemical reactions and pathways resulting in the breakdown of deoxyinosine, hypoxanthine deoxyriboside.

Genes annotated directly (5):
- Urad (ureidoimidazoline (2-oxo-4-hydroxy-4-carboxy-5) decarboxylase): involved in, IDA PMID:16462750
- Urah (urate (5-hydroxyiso-) hydrolase): involved in, IDA PMID:16462750
- Xdh (xanthine dehydrogenase): involved in, IMP PMID:12502743; IDA PMID:1590774; IDA PMID:29895374; IMP PMID:30936145; 3 more
- Pnp (purine-nucleoside phosphorylase): acts upstream of or within, IMP PMID:10859343 | involved in, IMP PMID:11783524; IBA; ISO PMID:6771276
- Uox (urate oxidase): involved in, IDA PMID:16462750

Identifier: GO:0006149
Synonyms: deoxyinosine breakdown; deoxyinosine catabolism; deoxyinosine degradation
Parent terms: is a deoxyinosine metabolic process; is a 2'-deoxyribonucleoside catabolic process; is a purine deoxyribonucleoside catabolic process
